# Verrucous Carcinoma

Organism: Homo sapiens
Source: Harmonizome dataset DisGeNET Gene-Disease Associations
Set type: disease
Association: gene-disease associations curated from genetic association studies
Measurement: genetic association by data aggregation from genome-wide association and other genetic association studies

A squamous cell carcinoma that is a diffuse, papillary, non metastasizing, well differentiated, malignant neoplasm of epidermis or oral epithelium. (Human Disease Ontology, DOID_3737)

Genes (40):
BCL2, CCND1, CDH1, CDK6, CDKN2A, CKAP4, DCTN6, EGFR, ERBB2, HPSE, IFI27, KRT5, LRIG1, MAPK1, MCM2, MCM7, MDM2, MGMT, MIB1, MKI67, MMP1, MMP26, NOTCH4, PSMD9, PTEN,
RAF1, RASSF1, RNASE3, RPE65, SLC2A1, SOCS1, SPRR3, TGFA, TICAM2, TMED7, TMED7-TICAM2, TP53, TP63, UVRAG, ZNRD2

Link: https://www.disgenet.org/browser/0/1/0/C0206706
